Elf5 (E74-like factor 5) (part 2 of 3)
Mus musculus, TFLink, small- and large-scale evidence

Targets, continued:
Gm5464, Gm5475, Gm5617, Gm6034, Gm6356, Gm6658, Gm6899, Gm7008, Gm8206, Gm826, Gm8356, Gm8439, Gm973, Gm9758, Gm9776, Gm9903, Gm9922, Gm9936, Gm9949, Gm9955, Gm9958, Gm9961, Gm9978, Gmcl1, Gmds,
Gmeb1, Gmeb2, Gmfb, Gmfg, Gmnc, Gmppa, Gmppb, Gmpr2, Gmps, Gna11, Gna12, Gna13, Gna14, Gna15, Gnai2, Gnai3, Gnaq, Gnas, Gnat2, Gnb1, Gnb2, Gne, Gng10, Gng12, Gng2,
Gng5, Gngt2, Gnl1, Gnl2, Gnl3, Gnpat, Gnpda1, Gnpda2, Gnpnat1, Gnptab, Gnptg, Gns, Golga1, Golga2, Golga3, Golga5, Golga7, Golgb1, Golim4, Golm1, Golm2, Golph3l, Golt1b, Gon4l, Gon7,
Gopc, Gorab, Gorasp1, Gorasp2, Gosr1, Gosr2, Got1, Got1l1, Got2, Gp5, Gpaa1, Gpalpp1, Gpam, Gpank1, Gpat3, Gpat4, Gpatch1, Gpatch2, Gpatch2l, Gpatch3, Gpatch4, Gpatch8, Gpbp1, Gpbp1l1, Gpc2,
Gpc5, Gpc6, Gpcpd1, Gpd1l, Gpd2, Gper1, Gphn, Gphr, Gpi1, Gpkow, Gpld1, Gpn2, Gpn3, Gpr107, Gpr108, Gpr137, Gpr137c, Gpr146, Gpr155, Gpr156, Gpr15lg, Gpr160, Gpr162, Gpr180, Gpr19,
Gpr21, Gpr3, Gpr35, Gpr55, Gpr85, Gprasp1, Gprc5c, Gprc5d, Gprin1, Gprin3, Gps1, Gps2, Gpsm1, Gpsm3, Gpt2, Gpx1, Gpx3, Gpx4, Gpx8, Gramd1a, Gramd1b, Gramd1c, Gramd2b, Gramd4, Grap,
Grb2, Grb7, Grcc10, Greb1, Grep1, Grhl1, Grhl2, Grhpr, Grik4, Grin3a, Grip1, Gripap1, Grk3, Grk4, Grk5, Grk6, Grn, Grpel1, Grpel2, Grsf1, Grwd1, Gsap, Gsc, Gsdma2, Gsdmc,
Gsdmc4, Gsdmd, Gse1, Gsk3a, Gsk3b, Gskip, Gsn, Gspt1, Gss, Gsta2, Gsta3, Gsta4, Gstcd, Gstk1, Gstm1, Gstm4, Gstm6, Gstm7, Gsto1, Gsto2, Gstp1, Gstp3, Gstt3, Gstz1, Gtf2a1,
Gtf2a2, Gtf2b, Gtf2e1, Gtf2e2, Gtf2f1, Gtf2f2, Gtf2h1, Gtf2h2, Gtf2h3, Gtf2h4, Gtf2h5, Gtf2ird1, Gtf2ird2, Gtf3a, Gtf3c2, Gtf3c3, Gtf3c4, Gtf3c5, Gtf3c6, Gtpbp10, Gtpbp2, Gtpbp3, Gtpbp4, Gtpbp6, Gtpbp8,
Gtse1, Gucd1, Gucy1a2, Guf1, Guk1, Gulp1, Gusb, Gxylt1, Gypa, Gys1, Gzf1, H13, H1f1, H1f2, H1f3, H1f4, H1f5, H1f7, H2-Aa, H2-D1, H2-DMb1, H2-DMb2, H2-K1, H2-M3, H2-Ob,
H2-Q1, H2-Q10, H2-Q4, H2-Q6, H2-Q7, H2-T10, H2-T22, H2-T24, H2ac11, H2ac12, H2ac13, H2ac15, H2ac18, H2ac20, H2ac21, H2ac22, H2ac23, H2ac25, H2ac4, H2ac6, H2ac7, H2ac8, H2aj, H2ax, H2az1,
H2bc12, H2bc14, H2bc18, H2bc21, H2bc22, H2bc3, H2bc4, H2bc7, H2bc9, H3-3a, H3c1, H3c2, H4c1, H60b, Habp4, Hacd2, Hacd3, Hacd4, Hace1, Hacl1, Hacl2, Hadh, Hadha, Hadhb, Hagh,
Haghl, Hapln1, Hapln3, Harbi1, Hars1, Hars2, Haspin, Hat1, Haus2, Haus3, Haus4, Haus5, Haus6, Haus8, Havcr1, Hax1, Hbegf, Hbp1, Hbs1l, Hccs, Hcfc1, Hcfc1r1, Hcfc2, Hcls1, Hdac1,
Hdac10, Hdac11, Hdac4, Hdac5, Hdac6, Hdac7, Hdc, Hddc2, Hdgf, Hdgfl2, Hdhd2, Hdhd3, Hdhd5, Hdlbp, Heatr1, Heatr3, Heatr5a, Heatr5b, Heatr6, Hebp1, Heca, Hectd2, Hectd3, Helb, Hells,
Helq, Hemk1, Hemk2, Hepacam2, Hephl1, Herc2, Herc3, Herc4, Herc6, Herpud1, Herpud2, Hes1, Hes6, Hexa, Hexb, Hexd, Hexim1, Hexim2, Hey2, Heyl, Hfe, Hfm1, Hgd, Hgh1, Hgs,
Hgsnat, Hhat, Hhipl2, Hibadh, Hibch, Hid1, Hif1a, Hif1an, Hif3a, Higd1a, Hikeshi, Hilpda, Hinfp, Hint1, Hint2, Hint3, Hip1, Hip1r, Hipk1, Hipk3, Hipk4, Hira, Hirip3, Hist1h2ap, Hivep1,
Hivep2, Hivep3, Hjurp, Hk1, Hk2, Hlf, Hltf, Hlx, Hmbox1, Hmbs, Hmcn1, Hmcn2, Hmg20b, Hmga1, Hmga2, Hmgb1, Hmgb2, Hmgb3, Hmgcl, Hmgcr, Hmgcs1, Hmgn2, Hmgn3, Hmgxb3, Hmgxb4,
Hmox1, Hmox2, Hnmt, Hnrnpa0, Hnrnpa1, Hnrnpa2b1, Hnrnpa3, Hnrnpab, Hnrnpc, Hnrnpd, Hnrnpdl, Hnrnpf, Hnrnph1, Hnrnph2, Hnrnph3, Hnrnpk, Hnrnpl, Hnrnpll, Hnrnpm, Hnrnpr, Hnrnpu, Hnrnpul1, Hnrnpul2, Hoga1, Homer1,
Homer3, Hook2, Hook3, Hopx, Hormad2, Hoxa1, Hoxa3, Hoxa5, Hoxa7, Hoxa9, Hoxb5, Hoxb7, Hp1bp3, Hpca, Hpcal1, Hpcal4, Hpdl, Hpf1, Hpgd, Hps1, Hps5, Hps6, Hras, Hrct1, Hrh4,
Hrob, Hs2st1, Hs3st1, Hs3st3a1, Hs3st3b1, Hs6st1, Hsbp1, Hscb, Hsd11b1, Hsd17b11, Hsd17b12, Hsd17b14, Hsd17b7, Hsd17b8, Hsd3b7, Hsdl2, Hsf1, Hsf2, Hsf2bp, Hsf3, Hsf4, Hsp90aa1, Hsp90ab1, Hsp90b1, Hspa13,
Hspa14, Hspa1b, Hspa2, Hspa4, Hspa4l, Hspa5, Hspa8, Hspa9, Hspb1, Hspb2, Hspb6, Hspb8, Hspb9, Hspbap1, Hspbp1, Hspd1, Hspe1, Hsph1, Htatsf1, Htr3a, Htr4, Htra1, Htra2, Hus1, Hvcn1,
Hyal2, Hyal3, Hycc1, Hycc2, Hyi, Hykk, Hyls1, Hyou1, Hypk, Iah1, Iars1, Iba57, Ibtk, Ica1, Icam1, Ice1, Ice2, Icmt, Id1, Id2, Id3, Id4, Idh1, Idh3a, Idh3b,
Idh3g, Idi1, Idnk, Ido1, Idua, Ier2, Ier3, Ier3ip1, Ier5, Ier5l, Iffo2, Ifi27, Ifi30, Ifi35, Ifi44, Ifi47, Ifih1, Ifit1bl1, Ifit2, Ifitm2, Ifitm3, Ifitm5, Ifnar1, Ifnar2, Ifnb1,
Ifne, Ifngr2, Ifnlr1, Ifrd1, Ifrd2, Ift122, Ift140, Ift172, Ift20, Ift22, Ift25, Ift27, Ift38, Ift46, Ift52, Ift54, Ift56, Ift57, Ift70a1, Ift70b, Ift74, Ift80, Ift81, Ift88, Iftap,
Igbp1, Igdcc4, Igf1, Igf2, Igf2bp2, Igf2r, Igfals, Igfbp4, Igfbp5, Igfbp7, Ighmbp2, Ighv2-6-8, Igkc, Igsf10, Igsf11, Igsf3, Igsf5, Igsf6, Igsf8, Igsf9, Igtp, Iigp1, Iigp1c, Ik, Ikbip,
Ikbkb, Ikbke, Ikbkg, Ikzf2, Ikzf4, Ikzf5, Il10rb, Il11ra1, Il12a, Il12b, Il13ra1, Il13ra2, Il15, Il15ra, Il17c, Il17ra, Il17rb, Il17rc, Il17rd, Il17re, Il18bp, Il18r1, Il18rap, Il19, Il1r1,
Il1r2, Il1rap, Il1rl2, Il20rb, Il22ra1, Il22ra2, Il23a, Il33, Il36a, Il36rn, Il3ra, Il4i1, Il4ra, Il6, Il6ra, Il6st, Il7, Ildr1, Ilf2, Ilf3, Ilk, Ilkap, Ilrun, Immp1l, Immp2l,
Immt, Imp3, Imp4, Impa1, Impa2, Impact, Impdh1, Impdh2, Inafm1, Inafm2, Inava, Inca1, Incenp, Ing1, Ing2, Ing3, Ing4, Ing5, Inhca, Inip, Inka1, Ino80, Ino80b, Ino80c, Ino80d,
Ino80e, Inpp1, Inpp4a, Inpp4b, Inpp5a, Inpp5d, Inpp5e, Inpp5f, Inpp5j, Inpp5k, Inppl1, Insig1, Insig2, Insl6, Insr, Insyn2b, Ints1, Ints10, Ints11, Ints12, Ints13, Ints14, Ints2, Ints3, Ints4,
Ints5, Ints6, Ints6l, Ints7, Ints8, Ints9, Intu, Invs, Ip6k1, Ip6k2, Ipcef1, Ipo11, Ipo13, Ipo4, Ipo5, Ipo7, Ipo8, Ipo9, Ipp, Ippk, Iqank1, Iqcb1, Iqcc, Iqce, Iqcf3,
Iqcg, Iqch, Iqgap1, Iqgap3, Iqsec1, Iqsec2, Iqub, Irag2, Irak1, Irak1bp1, Irak2, Irak3, Irak4, Ireb2, Irf2, Irf2bp1, Irf2bpl, Irf3, Irf5, Irf6, Irf7, Irf8, Irf9, Irgm1, Irgm2,
Irgq, Irs1, Irs2, Irx3, Irx5, Isca1, Isca2, Iscu, Isg15, Isg20, Isg20l2, Isl2, Islr2, Isoc2a, Isoc2b, Ist1, Isy1, Isyna1, Itfg1, Itfg2, Itga1, Itga10, Itga2b, Itga3, Itga5,
Itga6, Itgav, Itgb1, Itgb1bp1, Itgb1bp2, Itgb2, Itgb3bp, Itgb4, Itgb5, Itgb6, Itgb7, Itgb8, Itih1, Itih4, Itih5, Itm2b, Itpa, Itpk1, Itpka, Itpkb, Itpr1, Itpr2, Itpr3, Itprid1, Itprid2,
Itprip, Itpripl1, Itpripl2, Itsn1, Itsn2, Ivd, Ivns1abp, Izumo1, Izumo4, Jade1, Jade3, Jag1, Jag2, Jagn1, Jak1, Jak2, Jak3, Jarid2, Jcad, Jdp2, Jkamp, Jmjd1c, Jmjd4, Jmjd6, Jmjd7,
Jmjd8, Jmy, Josd2, Jpt1, Jpt2, Jrkl, Jtb, Jun, Junb, Jup, Kalrn, Kank1, Kank2, Kank4, Kansl1, Kansl1l, Kansl2, Kansl3, Kantr, Kat14, Kat2a, Kat2b, Kat5, Kat6a, Kat6b,
Kat7, Kat8, Katna1, Katnal1, Katnb1, Kazald1, Kazn, Kbtbd11, Kbtbd13, Kbtbd2, Kbtbd3, Kbtbd4, Kbtbd6, Kbtbd7, Kbtbd8, Kcmf1, Kcna6, Kcnab2, Kcnab3, Kcnc2, Kcnd2, Kcne1, Kcne2, Kcnh1, Kcnip2,
Kcnip3, Kcnip4, Kcnj12, Kcnj15, Kcnj2, Kcnj8, Kcnk5, Kcnk6, Kcnmb4, Kcnn2, Kcnq1, Kcnq4, Kctd10, Kctd11, Kctd12, Kctd15, Kctd17, Kctd18, Kctd2, Kctd20, Kctd3, Kctd5, Kctd6, Kctd9, Kdelr1,
Kdelr2, Kdf1, Kdg4, Kdm1a, Kdm1b, Kdm2b, Kdm3a, Kdm4a, Kdm4b, Kdm4c, Kdm4d, Kdm5a, Kdm5b, Kdm5c, Kdm6a, Kdm6b, Kdm7a, Kdm8, Kdsr, Khdc4, Khdrbs1, Khk, Khnyn, Khsrp, Kiaa0100,
Kiaa1522, Kidins220, Kif11, Kif13a, Kif13b, Kif14, Kif15, Kif17, Kif18a, Kif18b, Kif1a, Kif1b, Kif1c, Kif20a, Kif20b, Kif21b, Kif22, Kif23, Kif26a, Kif2a, Kif2c, Kif3a, Kif3b, Kif5b, Kif5c,
Kif9, Kifap3, Kifc1, Kifc2, Kifc5b, Kin, Kirrel1, Kit, Kitl, Kiz, Klc2, Klc3, Klc4, Klf10, Klf11, Klf13, Klf16, Klf2, Klf3, Klf4, Klf5, Klf7, Klf9, Klhdc10, Klhdc2,
Klhdc4, Klhdc7a, Klhdc8b, Klhdc9, Klhl11, Klhl12, Klhl13, Klhl17, Klhl18, Klhl2, Klhl20, Klhl21, Klhl22, Klhl23, Klhl24, Klhl25, Klhl26, Klhl28, Klhl29, Klhl36, Klhl38, Klhl42, Klhl7, Klhl9, Klk12,
Klk1b1, Klk1b11, Klk1b26, Klk8, Klrb1b, Kmt2a, Kmt2b, Kmt2d, Kmt2e, Kmt5a, Kmt5b, Kmt5c, Kncn, Knl1, Knstrn, Kntc1, Kpna1, Kpna2, Kpna3, Kpna4, Kpna6, Kpnb1, Kptn, Krabd3, Kras,
Krcc1, Kri1, Krit1, Krr1, Krt14, Krt18, Krt19, Krt23, Krt32, Krt33a, Krt6b, Krt7, Krt8, Krt83, Krt86, Krt87, Krt88, Krtap10-25, Krtap10-33, Krtap10-4, Krtap13, Krtap26-1, Krtap5-3, Krtap9-1, Krtap9-22,
Krtcap2, Ksr1, Kti12, Ktn1, Kxd1, Kyat1, Kyat3, L2hgdh, L3hypdh, L3mbtl3, Lacc1, Lactb2, Lad1, Lalba, Lama4, Lama5, Lamb1, Lamb2, Lamb3, Lamc1, Lamc2, Lamc3, Lamp1, Lamp2, Lamtor1,
Lamtor2, Lamtor3, Lamtor4, Lamtor5, Lancl1, Lancl2, Lao1, Laptm4a, Laptm4b, Large1, Large2, Larp1, Larp1b, Larp4, Larp4b, Larp7, Lars1, Lars2, Las1l, Lasp1, Lat2, Lats1, Lats2, Lbh, Lbhd1,
Lbp, Lbr, Lbx2, Lca5l, Lce3a, Lce3b, Lck, Lclat1, Lcmt1, Lcmt2, Lcn12, Lcn2, Lcor, Lcorl, Lcp1, Lcp2, Lctl, Ldaf1, Ldah, Ldb1, Ldha, Ldhb, Ldlr, Ldlrad3, Ldlrad4,
Ldlrap1, Leg1, Lekr1, Lemd2, Lemd3, Leng1, Leng8, Leng9, Leo1, Leprot, Leprotl1, Letm1, Letm2, Letmd1, Lfng, Lgals1, Lgals12, Lgals3, Lgals3bp, Lgals8, Lgals9, Lgalsl, Lgi1, Lgi4, Lgmn,
Lgr4, Lgr6, Lhfpl7, Lhpp, Lhx1, Lhx2, Lias, Liat1, Lif, Lifr, Lig1, Lig3, Lig4, Lima1, Limch1, Limd2, Limk1, Limk2, Lims1, Lin52, Lin54, Lin7b, Lin7c, Lingo1, Lingo2,
Lins1, Lipa, Lipe, Liph, Lipk, Litaf, Lix1, Lix1l, Llgl1, Llgl2, Llph, Lman1, Lman2, Lman2l, Lmbr1, Lmbr1l, Lmbrd1, Lmbrd2, Lmf2, Lmna, Lmnb1, Lmnb2, Lmo1, Lmo2, Lmo4,
Lmo7, Lnpep, Lnpk, Lnx1, Lnx2, Lonp1, Lonp2, Lonrf1, Lonrf3, Loxl3, Loxl4, Lpar6, Lpcat2, Lpcat3, Lpcat4, Lpgat1, Lpin1, Lpin2, Lpin3, Lpl, Lpo, Lpp, Lpxn, Lratd1, Lratd2,
Lrba, Lrch1, Lrch4, Lrfn3, Lrfn4, Lrg1, Lrif1, Lrig1, Lrig2, Lrig3, Lrmda, Lrp1, Lrp10, Lrp11, Lrp12, Lrp5, Lrp6, Lrpap1, Lrpprc, Lrrc1, Lrrc10b, Lrrc14, Lrrc18, Lrrc23, Lrrc24,
Lrrc26, Lrrc27, Lrrc28, Lrrc34, Lrrc36, Lrrc3c, Lrrc40, Lrrc41, Lrrc42, Lrrc45, Lrrc46, Lrrc47, Lrrc49, Lrrc4b, Lrrc51, Lrrc56, Lrrc57, Lrrc58, Lrrc59, Lrrc61, Lrrc63, Lrrc66, Lrrc71, Lrrc75a, Lrrc75b,
Lrrc8a, Lrrc8d, Lrrcc1, Lrrfip1, Lrrfip2, Lrriq1, Lrriq3, Lrriq4, Lrrk1, Lrrn1, Lrrn3, Lrsam1, Lrwd1, Lsg1, Lsm1, Lsm10, Lsm11, Lsm12, Lsm14a, Lsm14b, Lsm2, Lsm3, Lsm4, Lsm5, Lsm6,
Lsm7, Lsm8, Lsmem1, Lss, Lta, Lta4h, Ltbp1, Ltbp2, Ltbp4, Ltbr, Ltf, Ltn1, LTO1, Ltv1, Luc7l, Luc7l2, Luc7l3, Lurap1, Lurap1l, Luzp1, Luzp4, Lxn, Ly6e, Ly6g5b, Ly6g6c,
Ly6g6d, Ly6i, Ly96, Lyar, Lyn, Lypd8l, Lypla2, Lyrm1, Lyrm2, Lyrm4, Lyrm7, Lyrm9, Lyset, Lysmd1, Lysmd3, Lyst, Lyzl4, Lzic, Lztfl1, Lztr1, Lzts1, Lzts2, Lzts3, M1ap, M6pr,
Mab21l3, Macf1, Macir, Maco1, Macrod2, Mad1l1, Mad2l1, Mad2l1bp, Mad2l2, Madd, Maea, Maf, Maf1, Mafa, Mafb, Maff, Mafg, Mafk, Mageb18, Mageb3, Mageh1, Magi1, Magi2, Magi3, Magoh,
Magohb, Maip1, Majin, Mak16, Mall, Malsu1, Malt1, Mamdc4, Maml1, Maml2, Maml3, Mamstr, Man1a, Man1a2, Man1b1, Man2a1, Man2b1, Man2c1, Manba, Manbal, Manf, Mansc1, Map1lc3b, Map2, Map2k2,
Map2k4, Map2k5, Map2k6, Map2k7, Map3k1, Map3k10, Map3k11, Map3k12, Map3k14, Map3k15, Map3k2, Map3k20, Map3k21, Map3k3, Map3k5, Map3k6, Map3k7, Map3k8, Map3k9, Map4k1, Map4k2, Map4k3, Map4k4, Map7d1, Map9,
Mapda, Mapk1, Mapk12, Mapk13, Mapk14, Mapk1ip1, Mapk1ip1l, Mapk3, Mapk6, Mapk7, Mapk8, Mapk8ip3, Mapk9, Mapkap1, Mapkapk2, Mapkapk3, Mapkapk5, Mapkbp1, Mapre1, Mapre2, Mapre3, Mapt, Marchf2, Marchf3, Marchf5,
Marchf6, Marchf8, Marcks, Marco, Marf1, Mark1, Mark2, Mark3, Mars1, Mars2, Marveld1, Marveld2, Marveld3, Mas1, Maskbp3, Masp1, Mast1, Mast2, Mast3, Mast4, Mastl, Mat2b, Matcap1, Matr3, Mau2,
Mavs, Max, Mb21d2, Mbd2, Mbd3, Mbd4, Mbd5, Mbd6, Mbip, Mblac2, Mbnl1, Mbnl3, Mboat7, Mbp, Mbtd1, Mbtps1, Mbtps2, Mc1r, Mc5r, Mcat, Mcc, Mccc1, Mcee, Mcf2l, Mcfd2,
Mcl1, Mcm10, Mcm2, Mcm3, Mcm3ap, Mcm4, Mcm7, Mcm8, Mcmbp, Mcoln1, Mcph1, Mcrip1, Mcrip2, Mcrs1, Mctp2, Mcts1, Mcts2, Mcu, Mcub, Mcur1, Mdc1, Mdfi, Mdfic, Mdga2, Mdh1,
Mdh1b, Mdh2, Mdm2, Mdm4, Mdn1, Me1, Me2, Mea1, Meak7, Mecom, Mecp2, Mecr, Med1, Med10, Med11, Med13, Med13l, Med15, Med16, Med17, Med18, Med19, Med20, Med21, Med22,
Med24, Med25, Med26, Med27, Med28, Med29, Med30, Med31, Med4, Med6, Med7, Med8, Mef2a, Mef2b, Mef2c, Mef2d, Megf11, Megf6, Megf8, Megf9, Meig1, Meiob, Meis1, Meis2, Melk,
Memo1, Men1, Mepce, Mertk, Mesd, Met, Metap1, Metap2, Metrnl, Mettl1, Mettl13, Mettl14, Mettl15, Mettl17, Mettl18, Mettl2, Mettl21c, Mettl22, Mettl23, Mettl24, Mettl25, Mettl25b, Mettl26, Mettl27, Mettl28,
Mettl3, Mettl4, Mettl5, Mettl6, Mettl8, Mex3b, Mex3c, Mfap1a, Mfap1b, Mfap2, Mfap3, Mfap3l, Mff, Mfge8, Mfhas1, Mfn1, Mfn2, Mfsd1, Mfsd11, Mfsd12, Mfsd2a, Mfsd6, Mfsd6l, Mga, Mgam,
Mgat1, Mgat2, Mgat4a, Mgat4b, Mgll, Mgme1, Mgmt, Mgst1, Mgst3, Mia, Mia2, Mia3, Mib1, Mib2, Mical1, Mical3, Micall2, Micos10, Micos13, Micu1, Micu2, Mid1, Mideas, Midn, Mief1,
Mief2, Mien1, Mier1, Mier3, Mif, Mif4gd, Miga2, Miip, Mims1, Mims2, Minar1, Mindy1, Mindy2, Mindy3, Mindy4, Mink1, Minpp1, Mios, Mipep, Mipol1, Mis12, Mis18a, Mis18bp1, Mitd1, Mitf,
Mkks, Mkln1, Mknk1, Mknk2, Mkrn1, Mkrn2, Mkrn3, Mks1, Mkx, Mlana, Mlec, Mlf1, Mlf2, Mlh1, Mlh3, Mlkl, Mllt1, Mllt10, Mllt11, Mllt3, Mllt6, Mlph, Mlst8, Mlx, Mlxip,
Mlxipl, Mlycd, Mmaa, Mmab, Mmachc, Mmadhc, Mmd, Mmgt1, Mmgt2, Mmp11, Mmp14, Mmp15, Mmp24, Mmp25, Mmp7, Mmrn1, Mms19, Mms22l, Mmut, Mnat1, Mnd1, Mnmip1, Mns1, Mnt, Moap1,
Mob1a, Mob1b, Mob2, Mob3a, Mob3b, Mob3c, Mob4, Mocos, Mocs1, Mocs2, Mocs3, Mogat1, Mogs, Mon1a, Mon1b, Mon2, Morc2a, Morc3, Morf4l2, Morn1, Morn2, Morn5, Mospd1, Mospd2, Mospd3,
Mpc1, Mpc2, Mpdu1, Mpdz, Mphosph10, Mphosph6, Mphosph8, Mphosph9, Mpi, Mplkip, Mpnd, Mpo, Mpp1, Mpp2, Mpp4, Mpp7, Mprip, Mpst, Mpv17, Mpv17l, Mpv17l2, Mpzl1, Mpzl3, Mr1, Mras,
Mre11a, Mreg, Mrfap1, Mrgbp, Mrgpra6, Mrgpra9, Mri1, Mrm1, Mrm3, Mro, Mroh1, Mroh3, Mroh6, Mroh7, Mrpl1, Mrpl10, Mrpl11, Mrpl12, Mrpl13, Mrpl14, Mrpl15, Mrpl16, Mrpl17, Mrpl18, Mrpl19,
Mrpl2, Mrpl20, Mrpl21, Mrpl22, Mrpl24, Mrpl27, Mrpl28, Mrpl3, Mrpl30, Mrpl32, Mrpl33, Mrpl34, Mrpl35, Mrpl36, Mrpl37, Mrpl38, Mrpl39, Mrpl4, Mrpl40, Mrpl41, Mrpl42, Mrpl43, Mrpl44, Mrpl45, Mrpl46,
Mrpl47, Mrpl48, Mrpl49, Mrpl50, Mrpl51, Mrpl52, Mrpl53, Mrpl54, Mrpl55, Mrpl57, Mrpl58, Mrpl9, Mrps10, Mrps11, Mrps12, Mrps14, Mrps16, Mrps17, Mrps18a, Mrps18b, Mrps18c, Mrps2, Mrps21, Mrps22, Mrps23,
Mrps24, Mrps25, Mrps26, Mrps27, Mrps28, Mrps30, Mrps31, Mrps33, Mrps34, Mrps35, Mrps5, Mrps6, Mrps7, Mrps9, Mrrf, Mrs2, Mrtfa, Mrtfb, Mrto4, Ms4a15, Ms4a6b, Ms4a6c, Ms4a6d, Msantd1, Msc,
Msh3, Msh4, Msh5, Msh6, Msl1, Msl2, Msl3, Msl3l2, Msmo1, Msn, Msrb1, Msrb2, Msrb3, Mst1, Msto1, Mt-Cyb, Mt1, Mt2, Mta2, Mtarc1, Mtarc2, Mtbp, Mtch1, Mtch2, Mtcl1,
Mtco1, Mtco2, Mtcp1, Mtdh, Mterf2, Mterf3, Mterf4, Mtf1, Mtf2, Mtfmt, Mtfr1, Mtfr1l, Mtfr2, Mtg1, Mtg2, Mthfd1, Mthfd1l, Mthfd2l, Mthfr, Mthfsd, Mtif2, Mtif3, Mtln, Mtm1, Mtmr10,
Mtmr11, Mtmr12, Mtmr14, Mtmr2, Mtmr3, Mtmr4, Mtmr6, Mtmr9, Mtnap1, Mtnd1, Mtnd2, Mtnd3, Mtnd4, Mtnd4l, Mtnd5, Mto1, Mtpap, Mtpn, Mtr, Mtres1, Mtrex, Mtrf1, Mtrf1l, Mtrr, Mtss1,
Mtss2, Mttp, Mtus1, Mtx1, Mtx3, Muc1, Muc13, Muc15, Muc20, Muc21, Muc4, Muc5ac, Mul1, Mus81, Mustn1, Mutyh, Mvb12a, Mvd, Mvk, Mvp, Mx2, Mxd1, Mxd4, Mxi1, Mxra8,
Mybbp1a, Mybpc2, Myc, Mycbp, Mycbp2, Mycl, Myd88, Mydgf, Myg1, Myh10, Myh11, Myh14, Myh6, Myh8, Myh9, Myl1, Myl12a, Myl12b, Myl2, Myl4, Myl6, Myl6b, Mylip, Mylk, Mylk2,
Mylk4, Mynn, Myo10, Myo18a, Myo19, Myo1b, Myo1c, Myo1d, Myo1e, Myo1h, Myo5b, Myo5c, Myo6, Myo7a, Myo9a, Myo9b, Myof, Myoz2, Mypop, Myrf, Myrip, Mysm1, Myzap, Mzf1, Mzt1,
Mzt2, N4bp1, N4bp2, N4bp2l2, N4bp3, Naa15, Naa16, Naa20, Naa25, Naa30, Naa35, Naa38, Naa40, Naa60, Naaa, Nab1, Nab2, Nabp1, Nabp2, Nacc1, Nacc2, Nadk, Nadk2, Nadsyn1, Nae1,
Naf1, Naga, Nagk, Nagpa, Naip2, Naip5, Naip6, Nampt, Nanos3, Nanp, Nans, Nap1l1, Napa, Napb, Napepld, Napg, Narf, Nars1, Nars2, Nasp, Nat10, Nat2, Nat8f1, Nat9, Natd1,
Nav2, Nav3, Naxd, Naxe, Nbdy, Nbea, Nbeal1, Nbeal2, Nbn, Nbr1, Ncald, Ncam1, Ncapd2, Ncapg, Ncapg2, Ncaph2, Ncbp1, Ncbp2, Ncbp2as2, Ncbp3, Ncdn, Nceh1, Ncf2, Ncf4, Nck1,
Nck2, Nckap1, Nckap1l, Nckap5, Nckap5l, Ncln, Ncmap, Ncoa2, Ncoa4, Ncoa5, Ncoa7, Ncs1, Ncstn, Ndc1, Ndc80, Nde1, Ndel1, Ndfip2, Ndor1, Ndrg1, Ndrg3, Ndufa1, Ndufa10, Ndufa11, Ndufa12,
Ndufa13, Ndufa2, Ndufa3, Ndufa5, Ndufa6, Ndufa7, Ndufa8, Ndufa9, Ndufab1, Ndufaf1, Ndufaf3, Ndufaf5, Ndufaf6, Ndufaf7, Ndufaf8, Ndufb10, Ndufb2, Ndufb3, Ndufb4, Ndufb5, Ndufb6, Ndufb7, Ndufb8, Ndufb9, Ndufc1,
Ndufc2, Ndufs1, Ndufs2, Ndufs3, Ndufs4, Ndufs5, Ndufs6, Ndufs7, Ndufs8, Ndufv1, Ndufv2, Ndufv3, Necap1, Necap2, Nectin1, Nectin2, Nectin3, Nectin4, Nedd1, Nedd4l, Nedd8, Nedd9, Neil1, Neil2, Nek1,
Nek11, Nek2, Nek4, Nek5, Nek6, Nek8, Nek9, Nelfa, Nelfb, Nelfcd, Nelfe, Nemf, Nemp1, Nenf, Nes, Net1, Neu1, Neu2, Neu3, Neurl1a, Neurl2, Neurl4, Nexn, Nf1, Nfam1,
Nfat5, Nfatc2, Nfatc2ip, Nfatc3, Nfe2l1, Nfe2l2, Nfia, Nfib, Nfil3, Nfix, Nfkb1, Nfkb2, Nfkbia, Nfkbib, Nfkbid, Nfkbie, Nfkbil1, Nfkbiz, Nfrkb, Nfs1, Nfu1, Nfx1, Nfxl1, Nfya, Nfyb,
Nfyc, Ngdn, Ngef, Ngrn, Nhej1, Nherf1, Nhlrc3, Nhsl1, Niban1, Niban2, Niban3, Nicn1, Nif3l1, Nifk, Nim1k, Nin, Ninj1, Ninj2, Ninl, Nip7, Nipa2, Nipal1, Nipal2, Nipal3, Nipbl,
Nipsnap1, Nipsnap2, Nipsnap3a, Nipsnap3b, Nisch, Nit1, Nit2, Nkain1, Nkap, Nkapd1, Nkapl, Nkiras1, Nkiras2, Nkpd1, Nkrf, Nkx2-1, Nle1, Nlk, Nlrc4, Nlrp9a, Nlrx1, Nmbr, Nme1, Nme2, Nme5,
Nme6, Nme7, Nme9, Nmi, Nmnat1, Nmral1, Nmrk1, Nmt1, Nmt2, Nmur1, Nnmt, Nnt, Noa1, Noazfp, Nob1, Noc2l, Noc3l, Noc4l, Noct, Nod1, Nod2, Nol10, Nol11, Nol12, Nol4l,
Nol6, Nol8, Nol9, Nolc1, Nom1, Nomo1, Nono, Nop10, Nop14, Nop16, Nop2, Nop53, Nop56, Nop58, Nopchap1, Nos1ap, Nos2, Nosip, Nostrin, Notum, Noxo1, Npas2, Npat, Npc1, Npc2,
Npcd, Npdc1, Npepl1, Npepps, Npff, Nphp3, Nphp4, Nploc4, Npm1, Npr1, Nprl2, Nprl3, Nptn, Npy4r, Nqo1, Nqo2, Nr1d2, Nr1h2, Nr1h3, Nr1h4, Nr1i2, Nr2c1, Nr2c2, Nr2c2ap, Nr2e3,
Nr2f2, Nr2f6, Nr3c2, Nr4a2, Nr4a3, Nr6a1, Nradd, Nras, Nrbf2, Nrbp2, Nrdc, Nrde2, Nrep, Nrf1, Nrg4, Nrip1, Nrk, Nrm, Nrp1, Nrros, Nrxn1, Nsa2, Nsd3, Nsf, Nsfl1c,
Nsl1, Nsmaf, Nsmce1, Nsmce2, Nsmce3, Nsmce4a, Nsrp1, Nsun2, Nsun3, Nsun4, Nsun5, Nsun6, Nt5c, Nt5c2, Nt5c3, Nt5dc1, Nt5dc3, Nt5e, Ntan1, Ntaq1, Nthl1, Ntm, Ntmt1, Ntn1, Ntng1,
Ntng2, Ntpcr, Ntrk3, Nuak2, Nub1, Nubp2, Nubpl, Nucb1, Nucb2, Nucleolin, Nudc, Nudcd1, Nudcd3, Nudt1, Nudt13, Nudt19, Nudt21, Nudt22, Nudt3, Nudt4, Nudt5, Nudt6, Nudt7, Nudt8, Nudt9,
Nuf2, Nufip1, Nufip2, Nuggc, Numa1, Numb, Numbl, Nup107, Nup133, Nup153, Nup155, Nup188, Nup205, Nup210, Nup214, Nup35, Nup37, Nup43, Nup54, Nup58, Nup85, Nup88, Nup93, Nupr1, Nupr2,
Nusap1, Nutf2, Nutm1, Nvl, Nwd1, Nxf1, Nxf7, Nxn, Nxnl1, Nxpe2, Nxph3, Nxt1, Oacyl, Oaf, Oard1, Oas1a, Oas1b, Oas1c, Oas2, Oasl1, Oasl2, Oat, Oaz1, Oaz2, Obi1,
Obsl1, Ocel1, Ociad1, Ocln, Ocm, Ocrl, Ocstamp, Odad1, Odad3, Odad4, Odc1, Odf2, Odf2l, Odr4, Oga, Ogdh, Ogfod1, Ogfod2, Ogfr, Ogfrl1, Ogg1, Ogt, Oip5, Oit3, Ola1,
Olah, Olfm1, Olfm2, Olfml2b, Olfml3, Oma1, Opa1, Opa3, Opcml, Ophn1, Oplah, Opn1mw, Opn1sw, Opn3, Optn, Or10ag57, Or10g1, Or10g1b, Or10g9b, Or10j27, Or13c7d, Or14j1, Or1ad6, Or2at1, Or2g25,
Or2t47, Or51e1, Or5ak20, Or6z6, Or8g21, Orai1, Orai2, Orai3, Orc1, Orc2, Orc3, Orc4, Orc5, Orc6, Orm1, Ormdl1, Ormdl2, Ormdl3, Os9, Osbp, Osbp2, Osbpl10, Osbpl11, Osbpl1a, Osbpl2,
Osbpl3, Osbpl5, Osbpl7, Osbpl8, Osbpl9, Oscar, Oscp1, Oser1, Osgep, Osgin1, Osgin2, Osmr, Ost4, Ostc, Ostm1, Otoa, Otop1, Otos, Otub1, Otud1, Otud4, Otud5, Otud6b, Otud7a, Otud7b,
Otulin, Otulinl, Ovca2, Ovol1, Ovol2, Oxa1l, Oxct1, Oxld1, Oxnad1, Oxr1, Oxsm, Oxsr1, P2rx4, P2rx5, P2rx7, P2ry1, P2ry6, P3h1, P3h2, P4ha1, P4ha2, P4hb, Pa2g4, Pabir1, Pabir2,
Pabpc1, Pabpc1l, Pabpc4, Pabpc4l, Pabpn1, Pacrg, Pacrgl, Pacs1, Pacsin1, Pacsin2, Pacsin3, Padi2, Padi4, Paf1, Pafah1b1, Pafah1b2, Pafah1b3, Pafah2, Pag1, Pagr1a, Pagr1b, Paics, Paip1, Paip2, Paip2b,
Pak1ip1, Pak3, Pak4, Pak6, Pakap, Palb2, Pald1, Palld, Palmd, Pals2, Pam, Pam16, Pan2, Pan3, Pank1, Pank2, Pank3, Pank4, Panx1, Panx3, Paox, Papln, Papola, Papolg, Papss1,
Paqr3, Paqr4, Paqr5, Paqr8, Pard3, Pard6a, Pard6g, Parg, Park7, Parl, Parm1, Parn, Parp10, Parp11, Parp14, Parp16, Parp2, Parp3, Parp6, Parp8, Parpbp, Pars2, Parva, Parvb, Pask,
Pate10, Pate14, Pate2, Pate6, Patj, Patl1, Patz1, Pax6, Pax8, Pax9, Paxbp1, Paxip1, Paxx, Pbdc1, Pbk, Pbld1, Pbld2, Pbrm1, Pbx1, Pbx2, Pbx3, Pcbd2, Pcbp1, Pcbp2, Pcbp3,
Pcbp4, Pcca, Pccb, Pcdh1, Pcdh10, Pcdh11x, Pcdh12, Pcdhb21, Pcdhgc3, Pcdhgc4, Pced1a, Pced1b, Pcf11, Pcgf1, Pcgf2, Pcgf3, Pcgf5, Pcid2, Pcif1, Pck1, Pck2, Pclo, Pcm1, Pcmt1, Pcmtd1,
Pcmtd2, Pcna, Pcnp, Pcnt, Pcnx3, Pcnx4, Pcsk5, Pcsk7, Pctp, Pcx, Pcyox1l, Pcyt1a, Pcyt1b, Pdap1, Pdcd10, Pdcd11, Pdcd2, Pdcd2l, Pdcd4, Pdcd6, Pdcd7, Pdcl, Pdcl3, Pde12, Pde1c,
Pde4b, Pde4d, Pde4dip, Pde6d, Pde7a, Pde7b, Pde8a, Pde8b, Pde9a, Pdf, Pdgfa, Pdgfb, Pdgfd, Pdgfra, Pdhx, Pdia3, Pdia4, Pdia5, Pdia6, Pdik1l, Pdilt, Pdk1, Pdk2, Pdk4, Pdlim1,
Pdlim3, Pdlim4, Pdlim5, Pdlim7, Pdp1, Pdp2, Pdpk1, Pdpr, Pdrg1, Pds5a, Pds5b, Pdss1, Pdss2, Pdxdc1, Pdxk, Pdzd11, Pdzd2, Pdzd7, Pdzk1ip1, Pdzrn3, Pea15a, Peak1, Pebp1, Pecam1, Pecr,
Peds1, Pef1, Peli1, Peli2, Peli3, Pelo, Pelp1, Pemt, Per1, Per2, Per3, Pes1, Pet100, Pet117, Pex1, Pex10, Pex11a, Pex11b, Pex11g, Pex12, Pex13, Pex16, Pex26, Pex3, Pex5,
Pex6, Pex7, Pf4, Pfas, Pfdn1, Pfdn2, Pfdn4, Pfdn5, Pfdn6, Pfkfb1, Pfkfb2, Pfkfb3, Pfkfb4, Pfkl, Pfkm, Pfn1, Pfn4, Pgam1, Pgap2, Pgap3, Pgap4, Pgap6, Pgbd1, Pgbd5, Pgd,
Pgf, Pgghg, Pggt1b, Pgk1, Pgls, Pglyrp1, Pglyrp2, Pgm1, Pgm2, Pgm2l1, Pgp, Pgrmc1, Pgrmc2, Pgs1, Phactr1, Phactr2, Phactr3, Phactr4, Phax, Phb1, Phb2, Phc2, Phc3, Pheta1, Pheta2,
Phf1, Phf11, Phf12, Phf13, Phf14, Phf19, Phf20, Phf20l1, Phf21a, Phf21b, Phf23, Phf24, Phf3, Phf5a, Phf8, Phgdh, Phip, Phka2, Phkb, Phkg2, Phlda1, Phldb1, Phldb3, Phlpp1, Phlpp2,
Phospho1, Phospho2, Phpt1, Phrf1, Phtf1, Phtf2, Phxr2, Phyhd1, Phyhip, Phykpl, Pi16, Pi4k2a, Pi4ka, Pi4kb, Pias1, Pias2, Pias4, Picalm, Pick1, Pidd1, Pierce2, Pif1, Piga, Pigb, Pigc,
Pigf, Pigg, Pigh, Pigk, Pigl, Pigm, Pign, Pigo, Pigq, Pigr, Pigt, Pigu, Pigv, Pigw, Pigx, Pigz, Pih1d1, Pih1d2, Pik3ap1, Pik3c2a, Pik3c2b, Pik3c2g, Pik3c3, Pik3ca, Pik3cd,
Pik3cg, Pik3ip1, Pik3r1, Pik3r2, Pik3r3, Pik3r4, Pik3r5, Pik3r6, Pikfyve, Pim2, Pim3, Pimreg, Pin1, Pin4, Pink1, Pinlyp, Pinx1, Pip4k2b, Pip4k2c, Pip4p1, Pip4p2, Pip5k1a, Pip5k1b, Pip5k1c, Pip5kl1,
Pipox, Pisd, Pitpna, Pitpnc1, Pitpnm1, Pitpnm3, Pitrm1, Pitx2, Pitx3, Piwil4, Pja2, Pjvk, Pkd1, Pkdcc, Pkdrej, Pkia, Pkib, Pkm, Pkn1, Pkn2, Pkn3, Pknox1, Pkp3, Pkp4, Pla1a,
Pla2g12a, Pla2g2c, Pla2g2d, Pla2g2e, Pla2g4a, Pla2g4b, Pla2g4d, Pla2g4f, Pla2g6, Pla2r1, Plaa, Plaat3, Plaat5, Plac1, Plag1, Plagl1, Plagl2, Plau, Plaur, Plb1, Plcb2, Plcb4, Plcd3, Plcd4, Plcg1,
Plcg2, Plch1, Plch2, Plcl2, Plcxd2, Pld1, Pld2, Pld3, Pld6, Plec, Plek, Plek2, Plekha1, Plekha2, Plekha3, Plekha4, Plekha6, Plekha7, Plekha8, Plekhb1, Plekhb2, Plekhd1, Plekhf2, Plekhg1, Plekhg2,
Plekhg5, Plekhh3, Plekhj1, Plekhm1, Plekhm2, Plekhm3, Plekho1, Plekho2, Plekhs1, Plgrkt, Plin2, Plin3, Plk1, Plk2, Plk4, Plod2, Plod3, Plpbp, Plpp3, Plpp5, Plpp6, Plppr1, Plppr4, Plrg1, Pls3,
Plscr1, Plscr2, Pltp, Plxdc2, Plxnb1, Plxnb2, Plxnb3, Plxnd1, Pmaip1, Pmel, Pmepa1, Pmf1, Pml, Pmm1, Pmm2, Pmp22, Pmpca, Pmpcb, Pms1, Pms2, Pmvk, Pnisr, Pnkd, Pnkp, Pnn,
Pno1, Pnp, Pnpla2, Pnpla6, Pnpla7, Pnpla8, Pnpo, Pnpt1, Pnrc1, Pnrc2, Poc1a, Poc5, Podxl, Podxl2, Pof1b, Pofut1, Pofut2, Poglut1, Poglut2, Pogz, Pola1, Pola2, Polb, Pold1, Pold2,
Pold3, Poldip2, Poldip3, Pole, Pole2, Pole3, Pole4, Polg, Polg2, Polh, Poli, Polk, Poll, Polm, Poln, Polq, Polr1a, Polr1b, Polr1c, Polr1d, Polr1e, Polr1g, Polr1h, Polr1has, Polr2a,
Polr2b, Polr2d, Polr2e, Polr2f, Polr2g, Polr2h, Polr2i, Polr2j, Polr2k, Polr2l, Polr2m, Polr3a, Polr3b, Polr3c, Polr3d, Polr3e, Polr3f, Polr3g, Polr3gl, Polr3k, Polrmt, Pom121, Pomgnt1, Pomk, Pomp,
Pomt1, Pon3, Pop1, Pop4, Pop5, Pop7, Por, Pot1a, Pou2f1, Pou2f2, Pou4f1, Pou6f2, Ppa1, Ppa2, Ppan, Ppara, Ppard, Ppargc1b, Ppat, Ppcdc, Ppcs, Ppdpf, Ppfia1, Ppfia3, Ppfia4,
Ppfibp1, Ppfibp2, Pphln1, Ppia, Ppib, Ppid, Ppie, Ppif, Ppig, Ppih, Ppil2, Ppil3, Ppil6, Ppip5k1, Ppip5k2, Ppm1a, Ppm1b, Ppm1d, Ppm1e, Ppm1f, Ppm1g, Ppm1h, Ppm1j, Ppm1k, Ppm1l,
Ppm1m, Ppme1, Ppox, Ppp1ca, Ppp1cb, Ppp1cc, Ppp1r10, Ppp1r11, Ppp1r12a, Ppp1r12b, Ppp1r12c, Ppp1r13b, Ppp1r13l, Ppp1r14a, Ppp1r14b, Ppp1r15a, Ppp1r15b, Ppp1r16a, Ppp1r16b, Ppp1r18, Ppp1r1b, Ppp1r2, Ppp1r21, Ppp1r35, Ppp1r36,
Ppp1r36dn, Ppp1r37, Ppp1r3b, Ppp1r3e, Ppp1r42, Ppp1r7, Ppp1r8, Ppp1r9a, Ppp1r9b, Ppp2cb, Ppp2r1a, Ppp2r1b, Ppp2r2c, Ppp2r2d, Ppp2r3c, Ppp2r3d, Ppp2r5a, Ppp2r5b, Ppp2r5c, Ppp2r5d, Ppp2r5e, Ppp3ca, Ppp3cb, Ppp3r1, Ppp4c,
Ppp4r1, Ppp4r3a, Ppp4r3b, Ppp4r3c2, Ppp4r4, Ppp5c, Ppp6c, Ppp6r1, Ppp6r2, Ppp6r3, Pprc1, Ppt2, Pptc7, Ppwd1, Pradc1, Pram1, Pramel12, Prc1, Prcc, Prcp, Prdm1, Prdm10, Prdm11, Prdm15, Prdm4,
Prdm9, Prdx1, Prdx2, Prdx3, Prdx5, Prdx6, Preb, Prelid1, Prelid2, Prelid3b, Prep, Prepl, Prex1, Prex2, Prickle1, Prickle2, Prickle3, Prickle4, Prim1, Prim2, Primpol, Prkaa2, Prkab1, Prkacb, Prkag1,
Prkag2, Prkar1a, Prkar1b, Prkar2a, Prkar2b, Prkca, Prkcd, Prkce, Prkcg, Prkch, Prkci, Prkcq, Prkcsh, Prkcz, Prkd2, Prkdc, Prkn, Prkra, Prkrip1, Prkx, Prl2c3, Prl6a1, Prlr, Prmt2, Prmt3,
Prmt5, Prmt6, Prmt7, Prmt9, Prnd, Proca1, Procr, Prodh, Prodh2, Prok1, Prom2, Prorp, Prorsd1, Proser1, Proser3, Prox1, Prpf18, Prpf19, Prpf3, Prpf31, Prpf38a, Prpf38b, Prpf39, Prpf4, Prpf40a,
Prpf40b, Prpf4b, Prpf6, Prpf8, Prps1l3, Prpsap1, Prpsap2, Prr11, Prr12, Prr13, Prr14, Prr14l, Prr15l, Prr18, Prr23a1, Prr29, Prr3, Prr30, Prr9, Prrc1, Prrc2a, Prrc2b, Prrc2c, Prrg1, Prrg2,
Prss12, Prss16, Prss32, Prss36, Prss43, Prss53, Prss8, Prune1, Prune2, Prx, Prxl2a, Prxl2b, Prxl2c, Psapl1, Psat1, Psd, Psd3, Psd4, Psen1, Psen2, Psenen, Psg16, Psg27, Psip1, Psma1,
Psma2, Psma3, Psma4, Psma5, Psma6, Psma7, Psmb1, Psmb2, Psmb3, Psmb4, Psmb5, Psmb6, Psmb7, Psmb8, Psmb9, Psmc1, Psmc2, Psmc3, Psmc3ip, Psmc4, Psmc6, Psmd1, Psmd10, Psmd11, Psmd12,
Psmd13, Psmd14, Psmd2, Psmd3, Psmd4, Psmd5, Psmd6, Psmd7, Psmd8, Psmd9, Psme1, Psme2, Psme3, Psme3ip1, Psme4, Psmf1, Psmg1, Psmg2, Psmg3, Psmg4, Psors1c2, Pspc1, Psph, Psrc1, Ptafr,
Ptbp1, Ptbp2, Ptbp3, Ptcd1, Ptcd2, Ptcd3, Ptch1, Ptch2, Ptdss1, Ptdss2, Pten, Pter, Ptger2, Ptger4, Ptges, Ptges2, Ptges3, Ptges3l, Ptgfr, Ptgfrn, Ptgr2, Ptgr3, Ptgs1, Ptgs2, Ptk2,
Ptk2b, Ptms, Ptn, Ptov1, Ptp4a1, Ptp4a2, Ptpa, Ptpdc1, Ptpn1, Ptpn11, Ptpn12, Ptpn18, Ptpn2, Ptpn21, Ptpn22, Ptpn23, Ptpn3, Ptpn4, Ptpn6, Ptpn7, Ptpn9, Ptprb, Ptprd, Ptpre, Ptprg,
Ptprm, Ptprs, Ptpru, Ptrh1, Ptrh2, Ptrhd1, Pttg1, Pttg1ip, Puf60, Pum2, Pum3, Pura, Purb, Pus1, Pus10, Pus3, Pus7l, Pusl1, Pwp1, Pwp2, Pwwp2a, Pwwp3a, Pxdc1, Pxk, Pxn,
Pycard, Pycr1, Pycr2, Pycr3, Pygb, Pygo2, Pym1, Pyroxd1, Pyroxd2, Pzp2, Qars1, Qdpr, Qng1, Qpct, Qpctl, Qrich1, Qrsl1, Qser1, Qsox2, Qtgal, Qtman, Qtrt1, Qtrt2, R3hcc1, R3hcc1l,
R3hdm1, R3hdm2, Rab10, Rab11a, Rab11b, Rab11fip2, Rab11fip3, Rab12, Rab13, Rab14, Rab15, Rab17, Rab18, Rab19, Rab1a, Rab20, Rab21, Rab23, Rab24, Rab25, Rab27a, Rab28, Rab29, Rab2a, Rab2b,
Rab30, Rab31, Rab32, Rab33b, Rab34, Rab35, Rab37, Rab3c, Rab3gap1, Rab3gap2, Rab3ip, Rab40c, Rab42, Rab43, Rab4a, Rab4b, Rab5a, Rab5b, Rab5c, Rab5if, Rab6a, Rab7, Rab7b, Rab8a, Rab8b
